Abnormal proximal phalanx morphology of the hand
Homo sapiens, Human Phenotype Ontology gene annotations

Identifier: HP:0009834
Synonyms: Abnormality of the innermost finger bones of the hand; Abnormality of the proximal phalanges of the hand
Parent terms: is a Abnormal finger phalanx morphology
Child terms with annotated genes: Tombstone-shaped proximal phalanges (1); Long proximal phalanx of finger (1); Thin proximal phalanges with broad epiphyses of the hand (1); Aplasia/Hypoplasia of the proximal phalanges of the hand (15); Broad proximal phalanges of the hand (3); Triangular shaped proximal phalanges of the hand (1); Duplication of the middle phalanx of hand (2); Abnormality of the epiphyses of the proximal phalanges of the hand (6); Slender proximal phalanx of finger (1)

Genes with this phenotype in their diseases (2):
- CREBBP (CREB binding lysine acetyltransferase): Rubinstein-Taybi syndrome due to CREBBP mutations (ORPHA:353277, frequent); Rubinstein-Taybi syndrome due to 16p13.3 microdeletion (ORPHA:353281, frequent)
- EP300 (EP300 lysine acetyltransferase): Rubinstein-Taybi syndrome due to EP300 haploinsufficiency (ORPHA:353284, frequent)

Further genes annotated to more specific terms (25):
FGFR3, NPR3, MTOR, IHH, COL2A1, MIR140, CHSY1, COL10A1, BMPR1B, SHH, TRIO, CDKL5, GNAS, FIG4, XRCC2, FLNB, TBX5, LMBR1, KIF15, VAC14, KIF22, RAB23, GDF5, FANCD2, TRPS1
